GO term: negative regulation of cell adhesion mediated by integrin
Species: Homo sapiens
Database: Gene Ontology annotations
Description: Any process that stops, prevents, or reduces the frequency, rate, or extent of cell adhesion mediated by integrin.
Identifier: GO:0033629
Synonyms: negative regulation of cell adhesion mediated by integrin complex
Parent terms: is a negative regulation of cell adhesion; is a regulation of cell adhesion mediated by integrin
Regulates: negatively regulates cell adhesion mediated by integrin
Child terms with annotated genes: negative regulation of cell-cell adhesion mediated by integrin (2)
Aspect: biological process
Evidence codes: IBA biological aspect of ancestor; IC inferred by curator; IDA direct assay; IEA electronic annotation; IMP mutant phenotype; ISS sequence or structural similarity

Genes annotated directly (13):
- ACER2 (alkaline ceramidase 2): involved in, IDA PMID:18945876
- CYP1B1 (cytochrome P450 family 1 subfamily B member 1): involved in, ISS; IEA
- EFNA1 (ephrin A1): involved in, IDA PMID:10655584
- EPHA2 (EPH receptor A2): involved in, IDA PMID:10655584
- HRG (histidine rich glycoprotein): involved in, IDA PMID:16489009
- JAM3 (junctional adhesion molecule 3): involved in, IMP (occurs in endothelial cell of umbilical vein) PMID:19461049
- MUC1 (mucin 1, cell surface associated): involved in, IDA PMID:7698991
- NEXMIF (neurite extension and migration factor): involved in, IBA
- PDE3B (phosphodiesterase 3B): involved in, IC PMID:17884339
- PTK2 (protein tyrosine kinase 2): involved in, IDA PMID:10655584
- PTPN11 (protein tyrosine phosphatase non-receptor type 11): involved in, IMP PMID:10655584
- SERPINE1 (serpin family E member 1): involved in, IDA PMID:8837777
- SNAI2 (snail family transcriptional repressor 2): acts upstream of, IDA PMID:16707493

Further genes annotated to more specific terms (2):
- SWAP70 (switching B cell complex subunit SWAP70)
- WNK1 (WNK lysine deficient protein kinase 1)
